Organism: Homo sapiens
Source: ChEA3 tissue library, heart
Content: genes co-expressed with the factor in samples of this tissue

Co-expressed genes (300):
HUNK, MEX3A, UGT3A1, HIC2, GINS2, SKP2, KIF24, CDCA4, HJURP, TENM3, LEF1, KIF4A, NCAPH, AFF2, RRM2, IGF2BP2, NOL4L, GTSE1, SET, EZH2, TMEM97, ZC4H2, GLI3, GINS1, DPYSL5,
ESPL1, TYMS, MCM10, SRSF12, RAN, PRR11, TTLL4, RFC5, TCERG1, FARP1, DNMT3A, LYPD6, CCDC34, STOX1, ZNF695, CDCA8, XRCC5, EXO1, CBX5, RPL6, FERMT1, CDC25A, SFPQ, RPL15, NPM1,
TIMELESS, FBXO5, CCNJ, WWC1, CDC6, SPDL1, PARD6G, DTL, MIS18A, CKAP2L, HDAC2, NET1, HMGXB4, BTF3L4, SLC25A13, GPC3, CDK4, SKA3, CIT, PAICS, SOX11, FANCD2, SMC3, SMARCA4, CTTNBP2,
AUTS2, TAC3, CHEK1, ZNF618, DCLRE1B, SRSF7, FANCI, ZNF334, ALX1, USP42, RAD51, HACD3, SMARCC1, RAD51AP1, HNRNPUL1, CCNA2, CDCA7, ZWINT, VANGL2, LMNB1, NONO, MCM6, IGDCC3, KDM2B, ARID3A,
MND1, ALDH7A1, KHDRBS1, ZBED4, RP5-862P8.2, SENP1, PLPPR5, SDK2, GRHL2, SERINC5, NETO2, TDRP, MSI1, SSBP3, CENPE, NUP50, CSRP2, TRIP13, MDGA2, CPAP, TMEM169, JPT2, CDC25C, DBF4, KIF15,
CLCN5, TBX4, CSNK2A2, CCNB1, FBXO17, NOS1AP, UMPS, DUSP12, RFC3, MTF2, SPRING1, CTC-359D24.3, GMPS, HS3ST3B1, UNC5C, OCA2, KIF18A, ZNF280B, HNRNPR, POLD3, FOXM1, NCAPG, FAT3, DEPDC1B, MARVELD2,
SYT10, ERBB3, PAQR8, FIRRM, CDH3, DDIAS, NRP2, SRC, FRAS1, MOB3B, ARHGAP32, PARD6B, SRSF3, CIP2A, KLK6, ZNF93, APEX1, UBE2R2, INCENP, TOP2A, HOOK1, CEP72, BORA, MASTL, STIL,
SLC25A17, ASH2L, TSPYL3, ADAT2, TOX3, TMPO, HNRNPC, BUB1B, RHNO1, ZNF195, CSE1L, ELOVL6, CCNB2, POLE, SNRNP200, SINHCAF, TSPAN6, LRATD1, PLK4, KIF23, SAE1, MED28, ZWILCH, SIMC1, FOLR1,
TCF7L2, SPMIP5, GID8, REN, NINL, ZMYM3, CENPU, ARHGAP19, MAGOHB, SGPL1, RP1-27O5.3, DLGAP5, SPIN4, MYO5B, ARID1A, VIL1, YWHAE, FANCA, SERBP1, HASPIN, HNRNPD, ZNF689, PLAGL2, RFWD3, MYO6,
TDP1, RPS15A, QPRT, SPAG17, CBX1, RCN2, CPSF6, MACROH2A2, RIBC2, CCT2, CHRNA7, HNF4A, ADAMTS20, LDAH, ISL1, TCF3, CLDN19, TIPIN, NUDT11, NEMP1, ZNF207, NSUN7, CGN, USP27X, SHTN1,
MAGEL2, BCL9, MSH6, FAM89A, DPP10, RAE1, AGBL5, LRP2, HMGN1, RIMS2, ACRV1, TMEM98, CCDC138, KIAA0753, PLEKHH1, EPCAM, NUCLEOLINP1, CDC45, KDM1A, AGPAT4, FAM222B, CDYL, HNRNPDL, KHSRP, ZBTB39,
SNX5, RRP1B, MREG, AUNIP, SMARCD1, SPAG5, ZNF608, H2AZ1, ANP32B, NLGN3, TRIM24, BAZ1B, TET3, GYG2, RACGAP1, PRIM1, ROBO2, SUV39H2, ZIK1, MYO19, ZNRF3, GLI2, FREM1, HELLS, NAALAD2

Transcription factor: HMGA2 (high mobility group AT-hook 2)
